Organism: Homo sapiens
Source: Harmonizome dataset HMDB Metabolites of Enzymes
Set type: metabolite
Association: protein-metabolite associations by manual literature curation
Measurement: association by literature curation

Genes (34):
- APOA1 (apolipoprotein A1)
- APOA4 (apolipoprotein A4)
- APOA5 (apolipoprotein A5)
- APOB (apolipoprotein B)
- APOC3 (apolipoprotein C3)
- APOE (apolipoprotein E)
- CD36 (CD36 molecule (CD36 blood group))
- CEL (carboxyl ester lipase)
- CES1 (carboxylesterase 1)
- CETP (cholesteryl ester transfer protein)
- CPT1A (carnitine palmitoyltransferase 1A)
- CPT1B (carnitine palmitoyltransferase 1B)
- CPT2 (carnitine palmitoyltransferase 2)
- DGAT1 (diacylglycerol O-acyltransferase 1)
- DGAT2 (diacylglycerol O-acyltransferase 2)
- LIPA (lipase A, lysosomal acid type)
- LIPC (lipase C, hepatic type)
- LIPE (lipase E, hormone sensitive type)
- LIPF (lipase F, gastric type)
- LIPG (lipase G, endothelial type)
- LPL (lipoprotein lipase)
- MGLL (monoglyceride lipase)
- MOGAT1 (monoacylglycerol O-acyltransferase 1)
- MOGAT2 (monoacylglycerol O-acyltransferase 2)
- MOGAT3 (monoacylglycerol O-acyltransferase 3)
- MTTP (microsomal triglyceride transfer protein)
- P4HB (prolyl 4-hydroxylase subunit beta)
- PLB1 (phospholipase B1)
- PNLIP (pancreatic lipase)
- PNLIPRP1 (pancreatic lipase related protein 1)
- PNLIPRP2 (pancreatic lipase related protein 2 (gene/pseudogene))
- PNPLA3 (patatin like domain 3, 1-acylglycerol-3-phosphate O-acyltransferase)
- PNPLA4 (patatin like domain 4, phospholipase and triacylglycerol lipase)
- SLC27A1 (solute carrier family 27 member 1)

Gene set: TG(18:3(6Z,9Z,12Z)/20:4(8Z,11Z,14Z,17Z)/20:4(8Z,11Z,14Z,17Z))
Link: http://www.hmdb.ca/metabolites/HMDB53204
